VPS36
Homo sapiens, miEAA, miRTarBase mature

microRNAs (17):
hsa-let-7c-3p, hsa-miR-125a-3p, hsa-miR-155-5p, hsa-miR-186-5p, hsa-miR-21-5p, hsa-miR-3177-5p, hsa-miR-4480, hsa-miR-4662a-5p, hsa-miR-4676-5p, hsa-miR-4693-3p, hsa-miR-496, hsa-miR-574-5p, hsa-miR-575, hsa-miR-6858-3p, hsa-miR-6867-5p, hsa-miR-6882-5p, hsa-miR-759
